Gene set: 18722011-SuppTable2a
Species: Homo sapiens
Database: Enrichr library GeneSigDB
Study: PMID:18722011
Set type: gene signatures transcribed from tables of published papers
Resource: https://pubmed.ncbi.nlm.nih.gov/22110038/

Genes (14):
- RP11-518D3.3
- DDIT3 (DNA damage inducible transcript 3)
- NFKBIA (NFKB inhibitor alpha)
- SON (SON DNA and RNA binding protein)
- PPP2CA (protein phosphatase 2 catalytic subunit alpha)
- MAD2L1BP (MAD2L1 binding protein)
- RB1CC1 (RB1 inducible coiled-coil 1)
- GADD45B (growth arrest and DNA damage inducible beta)
- TSPYL2 (TSPY like 2)
- BTG3 (BTG anti-proliferation factor 3)
- CYLD (CYLD lysine 63 deubiquitinase)
- DIABLO (diablo IAP-binding mitochondrial protein)
- CDC42 (cell division cycle 42)
- CAPN1 (calpain 1)
